# ubiquitin-like protein transferase activity

Organism: Mus musculus
Source: miEAA, miRPathDB GO Molecular function mature

microRNAs (3):
- mmu-miR-25-3p
- mmu-miR-182-5p
- mmu-miR-2861
